Organism: Bos taurus
Source: Gene Ontology annotations
Aspect: molecular function
Evidence codes: IEA electronic annotation

Genes annotated directly (1):
- GJA5 (gap junction protein alpha 5): enables, IEA

Further genes annotated to more specific terms (1):
- GJC1 (gap junction protein gamma 1)

GO term: gap junction channel activity involved in cardiac conduction electrical coupling
A wide pore channel activity that enables a direct cytoplasmic connection from one cardiomyocyte to an adjacent cardiomyocyte. The gap junction passes electrical signals between the cells contributing to cardiac conduction.
Identifier: GO:0086075
Parent terms: is a gap junction channel activity involved in cell communication by electrical coupling
Child terms with annotated genes: gap junction channel activity involved in atrial cardiac muscle cell-AV node cell electrical coupling (1); gap junction channel activity involved in AV node cell-bundle of His cell electrical coupling (2); gap junction channel activity involved in bundle of His cell-Purkinje myocyte electrical coupling (1)
